Gene list: Atkin syndrome
Species: Homo sapiens
Database: Enrichr library Rare Diseases GeneRIF ARCHS4 Predictions
Set type: genes associated with a disease
Resource: https://www.ncbi.nlm.nih.gov/gene/about-generif

Genes (200):
PPP1R18, OLFML3, HLA-A, SEC24C, ATP6V0D1, WDR1, GNB2, RALY, GNAI2, FKBP9, MOB3A, SEC61A1, DAP, SEPTIN9, RAB35, SDF4, MYH9, CDC42EP3, COPG1, ADAM9, TAX1BP3, UBA1, CCDC71, SMARCB1, PLIN3,
CAPN2, GBF1, RNH1, ACTB, CNN2, CSK, MSN, VAT1, NEK6, PIP5K1A, UBE2SP2, EIF4G2, PACSIN2, LMNA, IKBKG, PRKCSH, RAB5C, ACTR3, RAVER1, CHPF2, CAVIN1, HDLBP, STT3A, GAPDH, YWHAE,
TKT, PXN, NDST1, ZYX, VCP, GSDME, VASP, TIMP2, LARP4B, TAGLN2, ACLY, ENO1, MGAT1, FLNA, ACTN4, SZRD1, AP2B1, NXN, COLGALT1, P4HB, ARCN1, EHD4, TGOLN2, SLC16A3, ARPC4,
RHOG, UBE2Z, CALR, ACTG1, TRAPPC1, CCAR2, TMED9, ZDHHC5, RPN1, TNFRSF1A, SEMA7A, NACC1, AP1B1, PSMD2, SURF4, RAB1B, PDLIM7, CHMP1A, EIF5A, GRN, ACTR2, CTNNA1, SF3B4, PPP4C, ACTR1A,
MAGED1, TWF2, CLPTM1, PSMD3, GALNT10, GRB2, ANXA6, VCL, KIFC1, ITGB1, ANKRD52, MYOF, PPP1CA, AKT1, NIBAN2, TPM4, TUBB6, PNPLA6, BAX, EIF4G1, LASP1, UBC, LGALS1, PKM, CORO1C,
CORO1A, ALDOA, RP11-343C2.11, COTL1, MYO1C, RP11-73M18.2, PPP5C, RHOC, SAFB, CTNNB1, MLF2, PIK3R6, FLII, SMARCD1, USP22, SGTA, SHKBP1, NRBP1, YWHAZ, SCAF1, RHOA, FSCN1, CFL1, LMNB1, PGAM1,
LCP1, TMSB4X, ARF1, LRRC59, ACTN1, LMNB2, PPP2R1A, RPS6KA4, PTBP1, HNRNPL, GATAD2A, DAPK3, AFAP1, CHTF8, KLF16, GANAB, ARPC5, ILK, TLN1, TNFRSF13B, XXBAC-BPG246D15.9, RBM42, AP2M1, PGK1, TFE3,
COPA, TGFB1, PGD, EBI3, USP5, ARPC1B, TRPC4AP, CAPRIN1, ANXA2, DBN1, PACS1, FKBP1A, PFN1, ISY1-RAB43, TTYH3, VIM, CAPN1, LOXL2, KIRREL1, NONO, TPD52L2, CAPNS1, TUBB, ANXA5, CARM1
